GO term: ubiquitin activating enzyme activity
Species: Saccharomyces cerevisiae S288C
Database: Gene Ontology annotations
Description: Catalysis of the reaction: E1 + ubiquitin + ATP--> E1-ubiquitin + AMP + PPi, where the E1-ubiquitin linkage is a thioester bond between the C-terminal glycine of Ub and a sulfhydryl side group of an E1 cysteine residue. This is the first step in a cascade of reactions in which ubiquitin is ultimately added to a protein substrate.
Identifier: GO:0004839
Parent terms: is a ubiquitin-like modifier activating enzyme activity
Aspect: molecular function
Evidence codes: EXP inferred from experiment; IBA biological aspect of ancestor; IDA direct assay; IEA electronic annotation

Genes annotated directly (1):
- UBA1 (E1 ubiquitin-activating protein UBA1): enables, EXP PMID:18662542; IDA PMID:1989885; EXP PMID:24816100; IEA; 1 more
